# hsa-miR-3937

Organism: Homo sapiens
Source: Harmonizome dataset TargetScan Predicted Nonconserved microRNA Targets
Set type: microRNA
Association: target gene-microRNA associations predicted using nonconserved miRNA seed sequences
Measurement: association by computational motif search

Genes (163):
DCAF12L2, DRC11, M1AP, DNAJB11, SLC26A11, NPW, HAS2, RAB5C, TRIM50, NCAPG, GSTT1, RASSF4, CSF2RB, CAMK2A, GPR17, CHLSN, KRTAP11-1, COL4A2, ABR, KRT82, TSPAN17, ARHGEF15, DLG5, MTHFSD, PARL,
PSTPIP2, NFKB1, FBRSL1, CNOT1, LLGL1, PARP10, EFNA2, PAQR4, ZNF579, NAT10, FKBP8, SF3B5, GEN1, KLK15, RASIP1, LONP2, OTP, TMEM69, IL1B, FOXF1, DCTN5, C15orf62, ID4, POU3F1, SMARCAD1,
CBFA2T3, MUM1, PTTG1IP, TSPAN10, CACYBP, NFKBIB, CNNM4, STK10, PRKAG3, VPS37B, KCNIP3, KRT23, CYSTM1, PI16, PTGFRN, STAC3, L3MBTL2, SEPTIN4, POLE3, DPYSL5, IGF1R, ADGRB1, PSMA1, GABRB1, RBM5,
ATG4B, UBA2, TAFA5, TMEM94, VPS37C, TSPEAR, WDFY1, MMACHC, MIA2, CCL19, C1orf159, YKT6, ATF3, IRF1, C1QA, NSMF, CCR6, TREM1, NF1, GFER, ZDHHC20, ESYT3, SMIM21, SPMIP5, CCDC81,
CRTC3, CD81, DESI1, GALR3, RMP64, CSNK1A1L, KRT86, SIRAL1, TMEM71, EYA1, STAR, TMEM250, TRAPPC10, RAPGEF1, ZNF578, ANO9, ANKRD65, AFF3, FEV, IFNAR1, RAX, UTS2B, DSCAM, PSCA, IP6K2,
HLA-DRB3, CSDE1, TMEM121B, PTAFR, ZHX3, TMEM47, DPYSL4, NADK, BCAN, KLC2, FBXL9P, PNPLA2, GPI, CHFR, CSNK1G1, ZNF425, MICAL3, AHNAK, FAM234A, N4BP1, MN1, XRCC2, UBE2L3, CARD14, BABAM2,
SCN5A, NR2E1, MS4A2, PSPH, HES2, ILK, ALG1L1P, MPV17L, C19orf25, ENHO, PARVG, SH3GL1, WIPI2

Link: http://www.targetscan.org/cgi-bin/targetscan/vert_70/targetscan.cgi?mirg=hsa-miR-3937
